Gene list: TG(18:3(6Z,9Z,12Z)/20:3n6/20:4(8Z,11Z,14Z,17Z))
Species: Homo sapiens
Database: Harmonizome dataset HMDB Metabolites of Enzymes
Link: http://www.hmdb.ca/metabolites/HMDB53106
Set type: metabolite
Association: protein-metabolite associations by manual literature curation
Measurement: association by literature curation

Genes (34):
APOA1, APOA4, APOA5, APOB, APOC3, APOE, CD36, CEL, CES1, CETP, CPT1A, CPT1B, CPT2, DGAT1, DGAT2, LIPA, LIPC, LIPE, LIPF, LIPG, LPL, MGLL, MOGAT1, MOGAT2, MOGAT3,
MTTP, P4HB, PLB1, PNLIP, PNLIPRP1, PNLIPRP2, PNPLA3, PNPLA4, SLC27A1
